Organism: Homo sapiens
Source: miEAA, GO Annotations indirect mature

microRNAs (100):
- hsa-let-7b-5p
- hsa-miR-1228-3p
- hsa-miR-124-3p
- hsa-miR-1273h-5p
- hsa-miR-149-3p
- hsa-miR-1827
- hsa-miR-194-5p
- hsa-miR-204-5p
- hsa-miR-211-5p
- hsa-miR-214-5p
- hsa-miR-24-3p
- hsa-miR-26a-5p
- hsa-miR-26b-5p
- hsa-miR-30b-3p
- hsa-miR-30c-1-3p
- hsa-miR-30c-2-3p
- hsa-miR-3122
- hsa-miR-3148
- hsa-miR-3171
- hsa-miR-3190-5p
- hsa-miR-3192-3p
- hsa-miR-3192-5p
- hsa-miR-342-3p
- hsa-miR-3689a-3p
- hsa-miR-3689b-3p
- hsa-miR-3689c
- hsa-miR-3689d
- hsa-miR-377-5p
- hsa-miR-379-3p
- hsa-miR-3913-5p
- hsa-miR-3926
- hsa-miR-3938
- hsa-miR-411-3p
- hsa-miR-4267
- hsa-miR-4284
- hsa-miR-4293
- hsa-miR-4464
- hsa-miR-4470
- hsa-miR-4502
- hsa-miR-450a-1-3p
- hsa-miR-4537
- hsa-miR-455-3p
- hsa-miR-4649-3p
- hsa-miR-4722-5p
- hsa-miR-4728-5p
- hsa-miR-4748
- hsa-miR-4755-5p
- hsa-miR-4762-3p
- hsa-miR-4768-3p
- hsa-miR-4780
- hsa-miR-4786-5p
- hsa-miR-4804-3p
- hsa-miR-490-3p
- hsa-miR-5006-3p
- hsa-miR-5186
- hsa-miR-548ac
- hsa-miR-548as-3p
- hsa-miR-548bb-3p
- hsa-miR-548d-3p
- hsa-miR-548h-3p
- hsa-miR-548s
- hsa-miR-548z
- hsa-miR-590-3p
- hsa-miR-6086
- hsa-miR-6124
- hsa-miR-6134
- hsa-miR-623
- hsa-miR-627-3p
- hsa-miR-6499-3p
- hsa-miR-6513-5p
- hsa-miR-6514-3p
- hsa-miR-6516-5p
- hsa-miR-665
- hsa-miR-6724-5p
- hsa-miR-6771-3p
- hsa-miR-6773-5p
- hsa-miR-6779-5p
- hsa-miR-6780a-5p
- hsa-miR-6780b-3p
- hsa-miR-6785-5p
- hsa-miR-6788-5p
- hsa-miR-6799-5p
- hsa-miR-6808-5p
- hsa-miR-6811-3p
- hsa-miR-6847-3p
- hsa-miR-6849-3p
- hsa-miR-6851-5p
- hsa-miR-6854-5p
- hsa-miR-6880-5p
- hsa-miR-6883-5p
- hsa-miR-6893-5p
- hsa-miR-7106-5p
- hsa-miR-7162-3p
- hsa-miR-7847-3p
- hsa-miR-7851-3p
- hsa-miR-7977
- hsa-miR-887-5p
- hsa-miR-9-5p
- hsa-miR-940
- hsa-miR-942-3p

microRNA set: propionyl-CoA metabolic process (GO:1902858)
